Organism: Mus musculus
Source: MSigDB 2026.2.Mm, GO biological process

Members (16):
- Phlpp1 (PH domain and leucine rich repeat protein phosphatase 1)
- Il2ra (interleukin 2 receptor, alpha chain)
- Tnfrsf14 (tumor necrosis factor receptor superfamily, member 14 (herpesvirus entry mediator))
- Aire (autoimmune regulator)
- Cblb (Cbl proto-oncogene b)
- Ido1 (indoleamine 2,3-dioxygenase 1)
- Runx1 (runt related transcription factor 1)
- Itch (itchy, E3 ubiquitin protein ligase)
- Cdr2 (cerebellar degeneration-related 2)
- Cd86 (CD86 antigen)
- Foxp3 (forkhead box P3)
- Cd3e (CD3 antigen, epsilon polypeptide)
- Icos (inducible T cell co-stimulator)
- Tgfbr2 (transforming growth factor, beta receptor II)
- Nr5a2 (nuclear receptor subfamily 5, group A, member 2)
- Btla (B and T lymphocyte associated)

Set: GOBP_T_CELL_TOLERANCE_INDUCTION
T cell tolerance induction
Exact source: GO:0002517
